Organism: Mus musculus
Source: miEAA, GO Annotations indirect mature

microRNAs (24):
- mmu-miR-101a-3p
- mmu-miR-101b-3p
- mmu-miR-106a-5p
- mmu-miR-107-3p
- mmu-miR-129-5p
- mmu-miR-136-5p
- mmu-miR-144-3p
- mmu-miR-15a-5p
- mmu-miR-17-3p
- mmu-miR-199a-5p
- mmu-miR-20b-5p
- mmu-miR-210-3p
- mmu-miR-24-3p
- mmu-miR-26a-5p
- mmu-miR-291a-3p
- mmu-miR-294-5p
- mmu-miR-295-5p
- mmu-miR-30e-5p
- mmu-miR-31-5p
- mmu-miR-340-5p
- mmu-miR-5101
- mmu-miR-541-5p
- mmu-miR-7a-5p
- mmu-miR-9-5p

microRNA set: iris morphogenesis (GO:0061072)
